Organism: Homo sapiens
Source: miEAA, GO Annotations indirect mature

microRNAs (61):
- hsa-miR-4271
- hsa-miR-6869-5p
- hsa-miR-135a-5p
- hsa-miR-4747-5p
- hsa-miR-135b-5p
- hsa-miR-4696
- hsa-miR-924
- hsa-miR-6512-3p
- hsa-miR-431-5p
- hsa-miR-3613-3p
- hsa-miR-1289
- hsa-miR-548s
- hsa-miR-6849-3p
- hsa-miR-4649-5p
- hsa-miR-593-3p
- hsa-miR-508-5p
- hsa-miR-339-5p
- hsa-miR-10a-5p
- hsa-miR-3158-5p
- hsa-miR-5583-3p
- hsa-miR-6732-3p
- hsa-miR-3926
- hsa-miR-627-3p
- hsa-miR-6864-3p
- hsa-miR-451b
- hsa-miR-6720-5p
- hsa-miR-4432
- hsa-miR-4267
- hsa-miR-558
- hsa-miR-4740-3p
- hsa-miR-3663-3p
- hsa-miR-4793-3p
- hsa-miR-3179
- hsa-miR-3135b
- hsa-miR-6729-5p
- hsa-miR-6818-3p
- hsa-miR-7703
- hsa-miR-548c-3p
- hsa-miR-5699-3p
- hsa-miR-939-3p
- hsa-miR-6895-3p
- hsa-miR-766-3p
- hsa-miR-181d-3p
- hsa-miR-4421
- hsa-miR-4786-5p
- hsa-miR-10b-5p
- hsa-miR-4294
- hsa-miR-3672
- hsa-miR-769-5p
- hsa-miR-3190-5p
- hsa-miR-4252
- hsa-miR-3198
- hsa-miR-5196-5p
- hsa-miR-661
- hsa-miR-4684-5p
- hsa-miR-6722-5p
- hsa-miR-3202
- hsa-miR-4486
- hsa-miR-4309
- hsa-miR-1305
- hsa-miR-34a-3p

microRNA set: high-density lipoprotein particle receptor binding (GO:0070653)
